Organism: Homo sapiens
Source: Harmonizome dataset PFOCR Pathway Figure Associations 2024
Set type: pathway
Association: protein-pathway associations extracted from figures in published literature
Measurement: association by literature curation

Genes (13):
ANAPC2, CCNB1, CDC20, JAK2, MIIP, MYBL2, NUSAP1, SOX2, STAT3, UBE2S, VHL, WNT1, WNT3A

Set: PMC10489547__F3
Main signaling pathway of cell division cycle 20 homologue (CDC20) in cancers (Pathway Figure Optical Character Recognition, )
Study: PMC10489547
Link: https://pfocr.wikipathways.org/figures/PMC10489547__F3.html
